BRD4 (bromodomain containing 4) (part 5 of 18)
Homo sapiens, GTRD 20.06

Method: at least one ChIP-seq meta-cluster of the factor in the promoter, -1000 to +100 bp from the transcription start site

Bound genes, continued:
RN7SKP226, ENSG00000232909, ITPRIPL1, OSTM1, NTPCR, NRCAM, ENSG00000227589, LINC02540, MIR582, LINC00229, ENSG00000228184, PKD1L3, IKZF3, LOC124903387, RN7SKP1, FGFR1OP2, FANK1, ENSG00000230492, BMI1, AC090618.1, KLHL34, AC123905.1, THBD, UQCRC2, MAP2K7,
ENSG00000255313, OR52A1, SNORD115-26, MTCH2P2, RIMS4, ENSG00000256763, PITPNM2, RN7SKP263, LINC00858, AC023906.2, ENSG00000250563, LINC01755, ENSG00000278499, PDE6A, ENSG00000280453, LINC01523, XAB2, AC068675.1, AP005137.2, CSTF3-DT, MRPL20-AS1, LRRN1, DCUN1D3, CYTH3, SLC9A3,
AC145285.6, ENSG00000237955, STEAP3-AS1, AP1S1, ENSG00000253959, PSAPL1, AL731555.1, ERO1B, AP001330.1, RNU6-502P, AL358075.1, LINC00967, ENSG00000281676, AL022329.2, OR10S1, AC022695.3, AL356756.1, CXCL17, AL590483.2, RALGAPA1P1, ARF6, ENSG00000258466, ENSG00000280155, SHTN1, ENSG00000236255,
TSNAX, MYORG, ENSG00000279674, AC074131.1, TLCD5, PSMB6, ENSG00000214593, KAT2A, SYNDIG1, RPS12P2, FIBIN, IP6K2, PRELP, AC004233.3, HP, ZFPM1, MIR5192, PPP1R3D, CFAP58-DT, AQP5-AS1, MRGPRX2, ENSG00000227383, AC019254.1, MIR101-2, ZNF490,
SFXN3, ENSG00000251604, ARSJ, MORF4L1P5, ENSG00000271544, AC087893.2, ENSG00000228530, ZNF362, KCNJ1, ENSG00000280129, AC026336.2, ENSG00000262810, ENSG00000274356, NCAPH, LOC105371083, RNU6-243P, SLC35G1, LINC02936, RNF222, AF099810.1, ENSG00000262302, PSD2, ENSG00000231228, MDGA2, H3P4,
AC020651.1, ENSG00000230994, RN7SL375P, MEN1, TEX10, NACC2, DNAJC16, ENSG00000253966, PROC, FRRS1, RNU6-409P, ENSG00000249790, EMSY-DT, ENSG00000280087, ENSG00000251485, TECRP2, RPL23AP26, PEAK1, FAAH, FOXC1, TMEM270, RNU6-616P, ENSG00000266994, TOP2B, AC012640.3,
GSTZ1, TMEM158, AC087289.2, FDXACB1, FAM135B, BET1L, ENSG00000255704, ENSG00000214549, GLYCTK, EPB41L1, PPP1R3C, GCAT, TM7SF2, ANXA8L1, MTHFD2P2, STRN4, METTL5, FXR2, SPICP4, CAMK2D, AL353600.1, ENSG00000280276, LRRC24, RN7SL432P, ENSG00000249031,
MIR520H, ENSG00000197692, MIR142HG, ENSG00000240695, ENSG00000234775, AL353803.5, ENSG00000228225, CORO7, RC3H1, RN7SKP55, RNA5SP245, AC008268.1, ENSG00000277324, ZRANB3, AL157378.1, NOX4, AL133167.1, VSX1, ENSG00000262262, KC877392.1, ENSG00000241888, LOC105372524, RNY3P16, ACLY, AC008750.5,
ENSG00000279781, CYCS, RNU4-55P, DDX20, ENSG00000213201, STEAP2, LINC01010, AC209154.1, AC104389.2, AC083841.2, MIR4802, PPIAP50, SLC6A13, EEF1A1P23, LOC112268270, AC011498.6, ENSG00000257800, MRPL48, AC006296.2, ENSG00000232896, ENSG00000249212, SNORA25, MIR1471, ENSG00000278754, IL3,
AMY2A, BIVM, SRA1, LOC100533727, AC024933.1, ENSG00000265303, WIPF2, ENSG00000187653, SUN5, AC008063.2, ENSG00000196096, AC010511.1, CCDC150, CCT7, ENSG00000169084, LETR1, ENSG00000249888, ENSG00000217416, AL354950.1, CASR, AC008403.3, IFNWP18, MRPL57P1, ENSG00000239912, IQCJ,
IL18, ENSG00000242771, MRAP2, ENSG00000270369, KCNIP4, HUS1, TNN, MCU, LOC124902897, ENSG00000273062, EGR1, POLRMTP1, SNORA80D, TRIM60P16, RNF144A, RNU6ATAC9P, SEC61A2, AC087439.2, MOCS2-DT, RASGRF2, ZSWIM8-AS1, TMEM95, ERVE-5, ENSG00000259691, DMBT1,
MFSD12, VPS53, ENSG00000269755, MYO1G, MTIF2, RN7SKP56, LOC105378482, ENSG00000266282, RPP25L, MIPEPP3, ZNF691-DT, ZNF408, ENSG00000282940, RN7SL732P, ENSG00000279073, ENSG00000271880, CFAP100-DT, ENSG00000236491, AC000068.2, LOC124900426, MIR6803, CYP3A5, STING1, FAM218A, LUZP1,
UBXN2A, FAR2P2, MARS2, ACER1, LOC100419685, ENSG00000281137, CYP2W1, SLC25A40, ENSG00000240759, FAM220A, ENSG00000270402, CTXN3, SNORD94, RPL7AP34, ENSG00000249740, ENSG00000248966, ENSG00000267125, HS6ST3, AL359792.1, LINC00184, POLR1H, AL031668.1, ENSG00000228002, OR8Q1P, ENSG00000235910,
AC096577.1, TMEM187, SACK1A-AS1, BMP2K-DT, TREM1, PTMAP5, SMG1P7, ENSG00000280262, ENSG00000253701, CLCA2, HBA1, TMEM154, CCDC171, AC087289.1, AC131254.2, RRP8, NATD1, MROH2A, ENSG00000248283, SNX25, AC119677.1, LINC01247, AC068759.1, ENSG00000244556, ENSG00000228480,
AC010761.2, MIR586, ENSG00000228590, PAGR1, JPH1, SPRY1, ZNF582, MIR6719, MIR6074, NUP153, ENSG00000231345, LOC105375523, TRAJ22, TMEM14EP, ENSG00000228050, LINC02171, WFDC1, IGHVIII-13-1, IL36G, PRKN, RYR2, AC138360.1, TPRN, RILP, MIR34B,
LOC124900300, ASTE1, ACSBG1, HRCT1, ELK4, AC090409.2, CLCN1, TLR6, AP002812.2, EXOSC9, KANK2, PIM2, Z99774.1, EIF4A1, AC007620.2, ENSG00000267689, PPOX, RAD50, LINC01048, ENSG00000240246, RNA5SP321, AC002465.1, TESC, AC090589.2, RN7SL706P,
PIGC, TCEANC, ZFY, ENSG00000254287, VSIG10L, SLC25A38, ENSG00000280334, TM9SF3, RPS11P5, HSPA12B, SNAPIN, ENSG00000217746, PPP5D1P, PTCD2P1, RN7SL305P, LOC124901449, ENSG00000260265, AREL1, LOC101928093, IGF2R, ENSG00000244321, MEIOC, ZNF470-DT, AC118344.1, RNU1-155P,
ENSG00000236099, SEMA4G, ENSG00000224110, AC009139.1, SELENOP, ENSG00000279369, AC244131.2, CASKIN1, IFT27, REPS1, BPIFB6, AP001615.1, OTUD4, LOC105371712, FAM21EP, DNAJC19, MAPRE1P3, AC005920.4, SLC47A1, FAM151B-DT, ENSG00000227632, PCF11, LOC100422300, AC027804.1, ATP6V1B1,
AC092745.1, RNY1P16, GOPC, FLVCR1, MRPS30-DT, ENSG00000233381, LOC124902479, CYP3A52P, ENSG00000250321, LINC02318, RNA5SP441, AC007631.1, ACSL6-AS1, MIR4653, COPS9, RPL21P123, GJC2, TRIM67-AS1, AL118522.1, AL391095.1, LOC102724446, CEP135, AC016588.2, RPL36AP54, AC007228.2,
UNKL-AS1, ENSG00000205312, ENSG00000220515, ENSG00000254974, ENSG00000260614, KANK3, CDR2-DT, DDX47, MAK, DHX37, ENSG00000279696, LINC02449, MIR3650, ENSG00000229048, RN7SL555P, TFF2, C16orf90, DSP, LINC02256, NIP7, ENSG00000227242, RNU6-1160P, CPT1B, ENSG00000214192, ZSCAN25,
LINC02862, CYP2A7P1, ZNF286A, ENSG00000251235, ENSG00000268660, ENSG00000242387, CD33, ENSG00000270711, AC118755.1, CCT7P1, ENSG00000227432, AL513122.2, LDHC, ENSG00000213999, LOC101927018, MIR596, ZNF765, TNFSF12-TNFSF13, LINC01956, ENSG00000267800, RPS2P47, H3P30, CDK15, PLXNA4-AS2, RPL23AP77,
MIR4645, LINC02991, GNS, TYW2, AL138957.1, ENSG00000262950, ENSG00000176970, C20orf96, LINC02257, EIF2B5, AC006460.1, ENSG00000279289, ENSG00000280369, ENSG00000280143, KRT19, ELAPOR1, RPL34P3, LINC01884, ENSG00000228196, ENSG00000260661, ENSG00000279265, LOC124900522, PSG6, PCDHB12, ULK4,
RNU6-786P, ARAP2, MT-TV, MEIS3, RNU2-49P, FLT1P1, VN1R2, DPY19L2P5, LOC105379178, SERPINE2, ATP5F1A, TBCCD1, PSMD8P1, TRAJ3, CBFB, CXCL14, ZNF268, ENSG00000229642, ENSG00000230661, THAP12P3, CENPH, RNU6-824P, AC009229.3, ENSG00000267299, AL132989.1,
LINC02772, ENSG00000256779, ECM2, AL358781.1, TUBGCP3, CTDSP1, AC134772.1, MISP, ENSG00000233028, ATP13A4, AC008592.4, ENSG00000258142, CCDC33, PTPN11, RNU6-19P, BEST1, LOC102724434, C1orf216, AC005323.1, ENSG00000230457, RNU7-53P, CFAP299, ENSG00000224579, ENSG00000232368, CCDC15,
SRSF12, RPL31P43, AC009558.1, RNU6-91P, ENSG00000237682, ZIM2, GNAT2, OR5BH1P, SNORD19, ENSG00000272383, ZBTB14, ENSG00000270330, HOXD11, LOC105372146, ENSG00000236056, AC098820.3, MRPL37, ENSG00000250762, ENSG00000265257, ENSG00000235955, ZBED8L, AC091027.2, PTGDR2, BRK1P2, MROH9,
LHB, ENSG00000255296, MTHFD2P7, AC009228.1, LINC02188, ERCC1, C1S, AL008636.1, LOC101927377, ATP12A, PTGIR, MRPL46, AK8, ANKRD20A18P, PSMD7, FXYD4, CSTPP1, ENSG00000276784, AC009107.1, DNAH5-AS1, SLC44A3-AS1, GTF2H4, INSYN2B, MYL1, MTAP,
PVALB, ENTPD1-AS1, ENSG00000246451, LBHD1, NDUFS2, NDUFA1, PPIC, REXO2, ZFP41, MRGBP, BNIP3P29, TACSTD2, AL109614.1, SEMA6A, RNU6-1180P, ENSG00000249141, PDE6C, CMTM8, ZNF578, GDI2, UBAC2-AS1, GID8, AP003393.1, ROMO1, AURKB,
APLNR, ENSG00000267047, MIGA2, GK5, ENSG00000258086, CNR1, ETV3L, PLPP4, LOC105374524, TERT, GLB1L3, SLC5A4, ST6GALNAC6, ZNG1E, PRKAA2, RNU6-733P, ENSG00000249014, KLF5, ZNF583, RMC1, RNU1-94P, MAPK4, DDX25, ENSG00000234193, AL356019.2,
ELK1P1, ENSG00000278480, RPL31P38, AL157392.3, FBXW4P1, MIR3945HG, IFITM5, MASP1, AL035420.3, LOC124904152, ENSG00000186676, LINC02891, SUMO2P13, AC009478.1, RER1, CYP2AB1P, MSMB, ENSG00000232142, RINT1, ENSG00000279125, EFCAB3, AL050344.1, RNU6-289P, SPMIP9, AF064860.2,
RNU1-57P, AC116158.2, ARHGEF1, ENSG00000224238, RNU4-33P, ENSG00000274949, BDNF, PRR12, ZFP3, SHISA2, EXOC6, HEATR5B, MRNIP-DT, SIX3, DHODH, TMEM94, DNAJC4, ENSG00000267433, ITFG1, ART3, ENSG00000227938, POU5F1B, ENSG00000227852, HSD3B2, ENSG00000232118,
SULT1D1P, KIAA1614-AS1, AL392183.1, RN7SL309P, AC005597.1, S100A7A, FAM3A, RETREG2, LINC00112, ENSG00000270754, SPATA22, ENSG00000227682, MED28P5, OR51E2, AC005618.3, AL390786.1, DUSP26, SNORA35, CEACAM20, C10orf67-AS1, BCDIN3D, ENSG00000279009, MIR2053, TRAV34, LOC124903883,
FABP1, EXOSC1, ENSG00000239323, KRTAP10-2, CACNA1F, AL139424.1, LOC101929408, ENSG00000265818, ASB15, FARS2, ENSG00000273154, MNX1, NCR2, RN7SKP151, FAM8A1, ENSG00000186184, AL357558.1, ENSG00000234062, AC009088.2, AC138811.1, UBFD1, GM2A, SLC17A3, CCDC92, TRAJ17,
RNU4-66P, SNHG25, FSIP2, SFTA3, AC135166.1, AC020661.2, H3-4, MIR4759, MIR499B, DUX4L33, ENSG00000221406, IGHM, CYC1, ENSG00000231169, RN7SL41P, RPS23, LINC01483, DTX4, AC008761.2, AC093536.2, PTPRT-AS1, ENSG00000247373, AC015849.4, AC084819.1, CFAP298-TCP10L,
COPZ1, AC013724.1, ENSG00000215802, ENSG00000279189, RPL7AP51, AC073176.1, ENSG00000213964, ZNRD2, MLF2, BCL7C, KIF22, ENSG00000233661, PIP5KL1, VSTM2B, TRGV9, ENSG00000254924, PUS10, GRIK5, LINC02169, AC090229.1, PRKCZ, CD200R1, ENSG00000254023, LINC02282, ENSG00000255356,
ZNRF2, SUGT1P3, LINC00336, ENSG00000184523, CDH15, WFDC10A, ENSG00000226804, ENSG00000248184, TTC13, ENSG00000213025, MIR372, TRAF3IP3, ENSG00000251838, ENSG00000233528, NPR2, ENSG00000226773, RNU1-123P, ENSG00000282804, AC068389.3, ENSG00000271115, SLC30A6, ENSG00000250016, PAQR9, TOMM34, ENSG00000230482,
ZNF628, RANBP6, MIR25, RN7SL273P, ENSG00000238220, AC243654.3, ENSG00000259350, ENSG00000276058, FGFR3P3, ENSG00000276185, RN7SKP128, PGBD3P4, C9orf78, LHX2, RN7SKP6, KCNMB3, CYTH4, PLIN2, ENSG00000249255, ENSG00000228209, R3HCC1L, AP002840.1, LOC124900361, ENSG00000230821, CCDC172,
ZFP36L2, CMTM5, AC026954.3, ENSG00000231504, ENSG00000279472, ENSG00000229782, C1orf52, ENSG00000250538, CST7, ENSG00000145835, AC079031.2, RPL23AP57, RAB12, RPS15P2, AC027287.2, TAF9, SEMA4D, ENSG00000271075, ENSG00000249427, ENSG00000224117, FAM241B, RN7SL258P, GTF3C3, C11orf98, ENSG00000270558,
RWDD2A, FAM86B2, AC108449.1, APOBR, IGHVIII-26-1, OR6F1, STK31, AL355073.1, TANK, LOC124903418, SLC35F5, PEX12, MCTS1, ABCC9, MBLAC2, PNMT, IGHD4-23, ENSG00000236908, AK6P1, RAMP2-AS1, ENSG00000277867, AC096669.1, RNVU1-34, ENSG00000275956, MIR3150BHG,
TIMCC, MIR135A1, NOG, ENSG00000237490, IL7, PCBD1, AL162582.1, AKR7L, RPL5P4, SLC7A3, CAPN6, HLA-DQA1, LINC00659, ENSG00000226477, AC073257.1, NEURL1, ACTR1B, ERI3, KDM4C, HOMER1, ENSG00000280091, WDR46, SMG1, ENSG00000213150, C11orf86,
LURAP1, ENSG00000268518, RNU6-301P, UQCC4, LTBP1, ENSG00000211683, ENSG00000244300, THOC6, BX640514.1, AC097724.1, ENSG00000261002, CRLF2, ENSG00000201827, ZNF587B, ENSG00000176912, POLM, CUX1, AC073333.1, HRH4, APH1A, NFX1, DAPK2, FBXL3, ADGRV1, AL137220.1,
FRMD4A, TGFA-IT1, ARX, TNFRSF10B, RAF1P1, PRKAG2, MAB21L4, CHPF2, IGKV3-20, ENSG00000176752, LINC00242, MRPS2, AC006974.1, ENSG00000229590, GGT7, RNU6-724P, ENSG00000263199, ENSG00000186047, ENSG00000250609, DR1, MRPL39, ENSG00000233975, POC1A, PSMD8, ARPP21,
ARHGAP24, EP400P1, IGHD2-8, ENSG00000231331, HIVEP1, RPL5P13, ENSG00000274520, ENSG00000205056, TRGJP, ENSG00000272476, SPTAN1, COX6B1P6, ZNF655, AC021439.1, AC025521.1, ENSG00000222693, ENSG00000270593, MTNR1B, NPFFR1, SNORA29, CIART, TAS2R19, RPS5P2, SNTG1, ENSG00000219928,
KRT18P43, GTF2IP15, PLBD1, MTRFR, ELOVL4, ENSG00000248531, FUCA2, COG1, SCGB1D1, ENSG00000250231, AC091133.3, AL024497.1, LPGAT1-AS1, KLHDC9, ENSG00000257622, RNU6-970P, MIR4258, ENSG00000253382, ENSG00000264093, NANP, SLC35E1, AL157813.1, MIR7856, ENSG00000249673, KPRP,
HMG20B, CHFR, ENSG00000253691, ENSG00000270343, LOC124900436, LINC02210, LINC01569, MIR7150, KRT8P14, GPR137C, MAFF, SOX13, TRAJ35, MDH1B, PKDCC, ENSG00000231027, AL513412.1, RPL27P8, MRPL27, GPATCH2L, ENSG00000257666, CTBP1, ENSG00000250100, ENSG00000234085, RPL27A,
FBXO28, CR848007.1, HMGB3, LOC100420247, LYRM2, SOX7, FGFR4, MIR3145, RN7SL296P, ENSG00000261427, SH3RF3, LINC01748, GNGT1, CAPN11, RN7SL864P, LMNB2, ENSG00000235289, POLR1A, DIRAS2, OR10G9, TRAJ9, ENSG00000270532, GATA4, ORC5, TAF5,
ENSG00000236643, ENSG00000278572, ENSG00000267135, ENSG00000241098, AL355802.3, SNORA52, KPLCE, GPR26, PDE4D-AS1, AL158817.1, WNT4, HLA-E, ZNF292, ZNF419, AC095032.2, RN7SL530P, AK6, ENSG00000174495, RPL31, AC009119.2, NSFL1C, ENSG00000248337, C14orf39, LINC02454, AC079336.4,
CNGA2, LOX, MIR7848, ENSG00000248569, ENSG00000234961, SBK2, AL590644.1, AL713866.1, AL596094.1, ENSG00000254456, RPS6P14, ANXA11, HOXC13-AS, ENSG00000259280, AC006449.1, ENSG00000235370, RPS2P1, AC010973.2, LOC105375483, ENSG00000232925, SNORD116-29, FGD5, ANKRD17-DT, TMEM184A, ENSG00000230820,
AC103858.2, ABT1, SLC6A5, OR1R1, ENSG00000226507, MKS1, ENSG00000235797, TWF2, CLK2, LINC01470, ENSG00000267764, AL451081.1, LORICRIN, TTC27, GLRB, SAMD9, OR2S1P, VPS36, AL117348.1, MIR4757, ENSG00000226789, ENSG00000281873, AC244517.9, ENSG00000225173, LOC100129774,
AC025539.1, TRPM7, DDX56, ANKMY2, FAM170A, AC084125.4, ANO4, TRIM22, AL161757.5, AC073957.1, NEURL1-AS1, FSD1L, GCNT4, AVPR2, PSMC6P2, GTF3AP2, ENSG00000258251, AC020915.1, CEP104, AL137784.2, AC245884.1, CFAP92, C10orf143, CDK5P1, AL110292.1,
PKNOX2-AS1, LZTFL1, C10orf113, MRPL2P1, ENSG00000260914, ENSG00000237174, ENSG00000259370, LOC391711, ZNF320, ENSG00000253536, AC044839.3, LRRC8A, ENSG00000255326, NMS, LILRB2, ENSG00000223803, ENSG00000240180, ENSG00000232486, ENDOD1, TMEM272, LINC01471, ENSG00000267980, KILH, RN7SKP11, KRT18P63,
AC021422.1, ENSG00000273750, RAB33B, SAPCD2P4, ENSG00000249278, ENSG00000267477, CYP2A13, ENSG00000255122, SCUBE1, GNG10, ENSG00000230585, RNU1-114P, CHD2, LINC03011, MGAM2, SYPL1P2, RNA5SP184, SPDL1, AP005131.2, SLC16A10, TENT5B, ARL5A, AC027801.1, ENSG00000260836, ENSG00000226632,
FBXO46, ENSG00000231196, ENSG00000248708, CHEK2, ATP9B, NFKB2, ZNF706, ENSG00000279894, CHST9, ENSG00000272134, PANK4, RN7SL254P, ENSG00000234564, LOC100419073, TMEM97P1, CASP4, MIR6846, TREM2, LINC01360, FAM237B, TRBJ2-1, CASP8AP2, MIR656, MATN1, MTND1P34,
FRRS1L, CABP7, FAM247B, PPP2R5D, AC084781.2, ENSG00000249245, MISFA, ENSG00000235449, RN7SKP194, CHTOP, ENSG00000236939, ENSG00000280310, RNU6-1039P, AL031767.1, MEIOB, ENSG00000264116, RPL7, MEMO1P4, NOTO, ENSG00000282840, MYNN, SH2D5, ENSG00000237716, TAS2R1, RNA5SP175,
FOXD3, RPRD1A, C20orf141, ENSG00000257415, ST13P4, AC015722.2, MIR6753, ALDH1A3-AS1, FAM86FP, TLCD3B, AL355001.2, BLTP3A, EZH1, ZNF428, LOC105374989, AC243571.2, ENSG00000272693, ENSG00000256847, RNU6-524P, POLR3GL, ENSG00000275645, AC004466.2, ZNF449, MIR301B, ENSG00000279824,
ENSG00000213028, AC010857.1, ATP13A3, FGD4, ENSG00000220483, ENSG00000256292, CHAMP1, LINC00501, SNORD28, AC016716.2, AC008982.2, LINC02583, NKTR, SNTG2, RN7SL187P, SDAD1P1, ENSG00000243664, KBTBD8, FSTL5, RTP3, TUBA1B, ZMAT3, ELP4, ENSG00000271536, AC034102.4,
PLPP2, MROH1, LINC02247, SCAMP2, ENSG00000278965, CEP76, PGLYRP4, LINC02577, ENSG00000279130, ENSG00000260861, ENSG00000270098, LRCOL1, LOC101927769, PIP5K1A, ENSG00000249372, ENSG00000263345, FPR2, ENSG00000261832, AL355526.1, SLC27A4, MIR6889, RNU6-973P, CCDC69, ENSG00000260234, RNU6-499P,
C3orf18, ENSG00000230611, ARL8A, NEK10, LINC03223, ENSG00000273244, ENSG00000213434, AC021713.1, RHNO1, PMEL, LINC01648, AC125603.4, PDZD7, SHISAL2A, LOC124900609, FAIM, SSU72, LOC284788, AC009271.1, ENSG00000281955, AC106795.3, RPL34P10, CDHR4, SKIDA1, SNCAIP,
AL160271.2, ENSG00000213655, ENSG00000234590, SMCP, PRKCQ, PRELID2, ENSG00000256155, AL683813.1, SLC10A3, SLC22A17, ENSG00000237617, SACK1H, PPP4C, SLC47A2, ENSG00000279207, KBTBD6, ENSG00000244573, NMRAL2P, AC018692.1, AC004054.1, RPS17P13, OASL, AL645465.1, ENSG00000278200, ENSG00000225762,
LINC02281, FCER1A, CCDC116, TCTN1, PORCN-DT, MMAB, ENSG00000275227, USP8, URGCP-MRPS24, PRPF39, CCDC127, ENSG00000282933, ENSG00000234629, LOC124909496, AL158834.1, ENSG00000213755, AL160408.4, TRMT1L, ARMC7, SAP30L-AS1, GBA1LP, GRASLND, ENSG00000204787, TRAJ54, SLC35A3,
LOC124900314, ZNF402P, AC108863.2, RNU6-843P, LINC01776, NTRK3-AS1, ENSG00000266953, CES5A, PSME2, ENSG00000253460, TMCC3, AC010325.2, AC108693.2, NCEH1, INHBA, BX255925.1, L3MBTL4-AS1, ENSG00000131982, LINC00968, AP001505.1, ENSG00000259595, ACYP1, ENSG00000256720, IGHV3-64, ERF,
ENSG00000219453, ENSG00000234233, LOC124905040, AC027307.1, AC113192.3, AC099313.1, ENSG00000241985, RN7SKP265, RNU4-47P, ENSG00000256108, G3BP1, GLIS2-AS1, ENSG00000259585, POLR2DP2, WASH3P, TMEM246-AS1, MAPKAPK5, CCT4, SLC26A8, CCNT2, SNORD15A, IL1RAPL2, IL40, KIR3DL1, IGSF22,
ENSG00000279648, IL5RA, IL10RB, ENSG00000272752, ENSG00000262619, CYBA, TPSP1, RAB27A, ENSG00000223452, PTER, MINDY3, HLTF-AS1, NUDT22, ENSG00000279572, AC062004.1, SST, LINC00499, RPS21P5, LINC02236, OXGR1, ENSG00000230284, RNA5SP480, TMEM248P1, C17orf47, RNA5SP235,
SART1, REELD1, ENSG00000270433, TUG1, ENSG00000273184, MARVELD3, ENSG00000268582, ANKAR, RN7SKP192, NADSYN1, LINC00174, FAM50B, AC009093.2, LTBP4, ENSG00000276427, AL035458.2, SHC1, LINC02716, LOC124900527, CFAP99, ENSG00000258300, RN7SL459P, C1QTNF3, AC010503.1, INO80E,
CHURC1, DPM1, MIR1-1HG, ANKRD13D, AC136285.2, KLHL27, OR6Q1, RNF113A, AC022154.1, JAKMIP3, CWH43, DGCR6L, MLIP-IT1, AL161752.1, ENSG00000279149, ENSG00000229036, RPL23AP15, CSPG4BP, TRBV2, ENSG00000179277, BEST2, MIR6735, AL022322.1, ENSG00000219262, ENSG00000236636,
ENSG00000270347, ASS1P1, SSBP3-AS1, MRPL18, U2AF2, MAP4K1-AS1, MRFAP1, ENSG00000254265, PTGES3L, RN7SKP299, ZMIZ1-AS1, LINC01739, PCDH10-DT, MTUS1, RNA5SP535, ENSG00000232788, GTF3C5, DCP1A, ENSG00000243781, MIR7843, ENSG00000232457, ENSG00000254294, EPHA8, ENSG00000256984, LOC100419644,
RNA5SP104, FAM25G, HDAC1P2, TRHDE, GSAP, TFE3, RAB25, AC093668.2, CCDC78, PPP1R13L, RPSAP23, ENSG00000280309, AL161669.1, ILRUN, MIR4482, EIF4G1, INO80B, LINC00939, SYT14, MS4A6E, GUSB, ENSG00000258154, ENSG00000232630, OGDHL, AC127024.4,
MYF5, ENSG00000230155, ENSG00000224367, AC003087.1, ENSG00000233292, UROS, AC010745.2, ENSG00000237349, SNORA17B, TIMMDC1, QSOX2, CFAP300, NECTIN1-AS1, ENSG00000213344, AC004637.1, AC138028.5, RN7SL833P, GRM8, ENSG00000271105, ARRDC5, CNGB3, RHOU, MIR4295, ENSG00000232555, WDHD1,
DCLRE1B, PIN1-DT, NUDT13, RNU6-1137P, RXRA, MIR100HG, RIC1, RNF130, CCL2, CYP3A7, FABP3, AL122035.1, KPNA4P1, ENSG00000255726, ENSG00000235665, PSME3IP1, LINC00554, AC025810.1, ODAD4, TCEAL3, LINC01448, ZHX1, VGLL4, CALML5, STX18-AS1,
RNU6-283P, LINC01396, RN7SKP272, PDE2A-AS1, RPL7P16, MYOM1, MST1L, ENSG00000276073, MIR641, TPI1P2, CFAP95-DT, ENSG00000260812, AC133550.2, CHD5, AC127029.2, ENSG00000233551, HAUS1, CIMAP3, FAM194C, CSN1S1, NTHL1, SNORA15, TMED2, ENSG00000250535, AC005288.1,
ENSG00000255443, WT1, RPIA, AC114489.1, NAP1L2, MIR95, EYA1, STIM2, GJB4, ENSG00000213172, ENSG00000233928, RGPD4, AC090286.1, DPP7, ZNF630, ENSG00000227986, RICTOR, RPL21P21, ENSG00000186268, RNA5SP146, C1orf56, RC3H2, TM4SF1, SMAD1-AS2, LINC01095,
ENSG00000226577, ZNF969P, RPS10P9, AC098587.1, LOC107985020, JAK2, ENSG00000235720, KCNQ4, IL36B, MEF2C-AS2, ENSG00000230227, AC241644.1, RPL17P29, AC104365.2, AC087741.1, ENSG00000216753, UQCRC1, TMEM61, SERPINB8, ENSG00000279742, ENSG00000274055, AC011474.2, RNU4-28P, TTC7A, ENSG00000278997,
LOC389199, ENSG00000270856, KRTAP12-2, ENSG00000227700, RNU6-152P, ENSG00000184220, ENSG00000256972, ADNP-AS1, NKIRAS1, ST3GAL6, RBM12B, RAI2, ENSG00000223749, ENSG00000279049, ENSG00000268505, AL157932.1, SACK1A, ENSG00000227616, LOC124900402, DCLRE1A, CLDN18, ENSG00000250300, IMMP2L, ZNF829, MIR5186,
LINC01124, RN7SL108P, SLCO4C1, CENPM, ENSG00000259337, BTG4, AL590666.1, MIR1269B, ENSG00000255329, ENSG00000248118, RAB5C, C7, ENSG00000203414, TRAV20, ENSG00000204872, RETREG1-AS1, RNU6-1167P, LINC01414, EPC1, RNU6-652P, GLYATL2, FOXQ1, ENSG00000213881, HOXB-AS1, LINC01273,
RPL17P18, DGUOK-AS1, MTCYBP44, ENSG00000229207, ARHGAP26-AS1, RPN2, DHRS13, LINC02990, AL079304.1, ENSG00000256540, USP3-AS1, ENSG00000236580, CTAGE3P, MIR9500, ENSG00000280214, RPS12P24, LOC124906551, CCDC191, AL121917.2, ENPP2, ULK2, ENSG00000279619, RNA5SP353, LINC01305, SLFN12L,
ENSG00000233934, ENSG00000248676, ENSG00000233782, POU4F1, ENSG00000271315, ENSG00000217331, PEX11B, AK3, ENSG00000254131, MIR6825, AC046143.2, ENSG00000232713, LINC02815, CLXN, PPDPF, APTR, ENSG00000230538, LOC100132834, FLJ33534, AC025773.1, ENSG00000272660, COL15A1, MIR6083, ENSG00000185641, LAMC2,
PPP1R35-AS1, LOC100287355, RBMS3-AS2, ENSG00000223716, AQP9, SIGIRR, DCUN1D4, TRIM59, ENSG00000236124, FAAP100, ZCCHC18, ENSG00000267099, HOXB3, MIR1285-1, LINC02706, PPIAP63, SLC25A27, B4GALT1, SERPING1, SLC2A6, UGT2B28, ENSG00000259363, AC004257.1, AC074138.1, AC008764.7,
SEC24C, MIR149, CA12, PRKAR1B-AS2, SEMA6A-AS2, SPACA6-AS1, LOC105372143, DHX40P1, ENSG00000235218, WNT1, AC005785.1, LINC00243, APOH, RPS14P6, RAC3, AC090753.1, IQCF3, SLC13A1, ENSG00000261727, EMC2, ENSG00000214875, ENSG00000229666, RAPGEF6, DHH-AS1, PROM2,
ENSG00000268173, E2F7, SLX4IP, ATG7, GALNT16, GSC2, FRG1CP, HIST1H3C, RNA5SP231, MRC2, LRR1, ZNF79, C18orf63, LINC01270, RNA5SP144, PPIL2, SDC1, AL807757.2, RPL36AP23, ANOS1, CCN5, ENSG00000236405, ENSG00000245322, FBXW7, IGLV1-36,
SERPINA13P, ENSG00000227120, ENSG00000234782, SELENOM, RPL32P23, ENSG00000232518, BAG2, ENSG00000236731, HSPA8P7, LOC107985101, ELF5, RPL6P6, LINC00639, FXYD5, PXMP4, ENSG00000275254, CTNNA1, USP6NL, AL031775.2, AC007950.1, ENSG00000215448, CCDC117, AL161640.1, KRT18P34, MIR4511,
LRP11-AS1, AL031714.1, ENSG00000237550, FTL, ENSG00000279212, AC022966.1, LINC01169, C8orf44, NAALAD2, ENSG00000258411, IL20RB, AL078581.3, CSNK1E, ENSG00000228473, OR10H1, ENSG00000266236, HLA-DOA, ENSG00000266708, INA, PIGV, ATP6V1G3, LINC01823, ENSG00000233045, AL121772.2, EFCAB5,
RNU6-1069P, ENSG00000234426, ZGRF1, AC012442.1, NOL10, ABCC13, AC105105.4, ATP9A, ATP2B3, RN7SL504P, ENSG00000279281, SEMA3B, RPL19, UCHL1-DT, NOS2P4, ENSG00000229131, PSMD13, ATAD3C, ENSG00000226220, SMARCA4, RNU4-9P, ZNF622P1, RN7SL416P, ENSG00000235431, RN7SKP174,
DNAH8, PTPRF, TRAJ55, AC079896.1, ECEL1, TXNRD1, LINC01933, HLA-DQB1-AS1, ZNF271P, RNU6-1223P, ENSG00000226977, CGA, ENSG00000176700, OR2R1P, ENSG00000228015, ENSG00000279304, IFNL2, HCN4, RPS29P27, ENSG00000225928, MTDHP4, ENSG00000231619, ENSG00000229747, SMDT1, ENSG00000265168,
DEFB132, EEF1DP6, ENSG00000236932, COL19A1, ENSG00000227952, RN7SL714P, AAGAB, PLA2G1B, LAMTOR1, ENSG00000237663, AC092994.1, IL18RAP, MOCS3, RPS2P11, ENSG00000248406, RND1, RAG2, ENSG00000262777, AC246680.1, ZFP36, LOC105370103, ABHD10, IFI35, ENSG00000252569, RNU6-928P,
ESRP1, AC009152.1, ENSG00000256210, TFAP2C, RNU7-149P, MRPS22, MTCO2P29, AP000842.1, ENSG00000266960, AC074286.1, ENSG00000258253, ENSG00000254835, RNU6-65P, EDRF1-AS1, LOC124906892, ENSG00000227766, AC026950.2, ENSG00000205018, ENSG00000232281, RARRES2P3, AC090510.3, ENSG00000253269, EDEM3, HLA-C, AC105206.1,
EIF4H, AC009126.1, RPS15AP35, METTL6, ENSG00000226659, MIR33A, ENSG00000279962, ENSG00000240914, PTPRVP, ZNF573, TATDN1P1, HDAC6, ENSG00000228835, AC109464.1, AL450003.1, ENSG00000233464, RN7SKP187, LMO7, AC092620.1, MAPK8IP3-AS1, GTF2H1, LOC124900516, AC007249.1, FABP5, ENSG00000255110,
ENSG00000225185, ENSG00000228687, THUMPD3, FBXO30, SSR3, TCHHL1, BRD3, NEBL, CAPN9, GPRC5B, MTND2P7, LINC01411, ENSG00000228089, ENSG00000233626, CENPP, RNA5SP407, KRTAP10-4, ZMYND12, MIR3181, AL162713.1, CHAC2, LAMTOR2, ENSG00000283411, ENSG00000248236, ENSG00000253079,
LOC124900438, ENSG00000226973, ENSG00000225480, LINC01807, KCNA5, SDCBPP1, LPXN, ISLR2-AS1, PCSK9, ENSG00000213569, Z98752.4, GTF3C1, PRG4, ENSG00000257359, H2BP1, LINC03050, AL162412.1, ENSG00000259784, SGIP1, ENSG00000260382, USP51, RNU1-138P, MIR6081, DYRK3, GAGE13,
ENSG00000280184, INMT-MINDY4, ENSG00000235351, MYCT1, ENSG00000263405, BRD9P1, AP001625.2, PSMC4, ENSG00000243404, HPCAL4, ENSG00000231684, PSMD5, SRM, RPS10P6, SPCS3-AS1, AL355310.3, AC019118.2, C22orf42, TSSK6, TRAPPC1, RPL34P30, AC100793.4, H4C6, ADA2, CCND2,
SNX19P4, LOC100420214, ENSG00000243609, ENSG00000223920, ZNF571-AS1, SNORD66, IGHV3-75, PNRC2, ENSG00000233081, AC010768.2, ABCC2, ENSG00000258557, TBC1D14, ENSG00000237586, AC087257.1, ENSG00000275801, LOC105373411, DTX3L, ANKRD22, NCOA7-AS1, CRIP2, RPL23AP11, EFNB2, TRAJ59, ENSG00000271526,
PBDC1, RPL5P18, CENPC, GYPB, HOXB13, AC079584.2, RN7SL778P, SMC1A, ENSG00000269590, MIR6842, PHKBP1, AL109936.2, OR2A7, ENSG00000269961, FBN1, CLEC18B, MIR4498, ENSG00000176222, CCR9, ENSG00000277422, NRG4, ENSG00000255014, SERPINA9, USP39, THEM4,
TBC1D32, AL031123.2, LOC100422513, ENSG00000224700, ENSG00000267332, OR52V1P, AL590235.1, ENSG00000274381, LINC02205, LOC124905134, MIR511, MFSD2A, AC016405.1, C12orf56, RN7SL525P, HMGN1P15, ENSG00000234265, AC005332.5, EXD1, IGHD5-24, KCND3-AS1, FOXO3, VWA5B2, MYL3, LOC101060042,
AP000755.2, TSPYL1, OSCP1, AC010761.3, CBY1, NPPC, ANKRD66, TRGV1, KLHL4, ALLC, ENSG00000279434, HMGN2P26, RNU6ATAC17P, DRD4, AL352979.2, LECT2, SMIM12, THOC5, KLC1, STK33, SRPK3, KCNK12, RPS15P6, RNU6-1210P, LDLRAD1,
ENSG00000261711, RNU5A-1, MYEF2, SNORA30B, KLK8, ENSG00000255063, KLK2, SYCE3, PAQR9-AS1, TMEM26, ZNF454, RNU6-992P, AC009902.3, CCDC24, LINC02746, ENSG00000230992, ENSG00000238077, LINC00269, PARP1P1, ENSG00000218596, SCARNA18B, OR5H1, EIF2S3P1, ENSG00000281641, AL139327.2,
AC067750.1, SLK, FMC1, AP003396.3, TYMP, AC055736.1, TEAD2, ENSG00000272969, CTAGE14P, FYN, ZNF165, ENSG00000259161, PODXL, SH3KBP1, AC090739.1, ENSG00000229715, IMMP1L, NHSL1, ENSG00000224128, MIR556, RN7SL399P, OR7C2, AC007879.3, MIR3680-2, PLG,
KHDRBS1, SRP14P2, APBA1, SGO2, URB1, PCK1, ENSG00000217786, ENSG00000233723, LOC101928796, GLB1, ENSG00000272195, MIR1538, PROS1, SNORA9B, SNORD115-15, ENSG00000266920, RIOK3, ADAM7-AS2, ASB16-AS1, RNU6-1249P, KLRD1, MIR1302-7, LINC01333, AC100823.1, AC092279.1,
PPP1R37, U47924.2, RCVRN, HSPBAP1, FNIP2, WDR35, HECTD3, ENSG00000237974, ENSG00000217612, TRAJ24, DDX18, ITGAE, RHBDD2, SPRR2D, ENSG00000270804, ENSG00000231231, MIR422A, AC009102.1, SRSF3, AARS1, SOX10, TMEM204, AC093871.1, AC018442.2, NOL3,
LAMA4, ENSG00000272562, RPL7AP9, SNRPFP3, ENSG00000266824, RBPMS2, FIMP1, LINC00189, ENSG00000213612, CD2, ENSG00000277922, GBGT1, MFSD6, SFPQ, C19orf84, ENSG00000227227, PCBP3, PCCB, ICAM3, RPS3AP26, LOC100421751, SNORD18A, ENSG00000280363, SNORD96A, ANKRD11
